Organism: Homo sapiens
Source: LncTarD

Positively regulated targets (1):
- NET1 (neuroepithelial cell transforming 1): Gastric cancer, ceRNA(miR-22), cell proliferation(+);cell migration(+);cell invasion(+);cell cycle(+);RhoA signaling pathway(+); PMID 31451992

Regulator (lncRNA or gene): CTC-497E21.4
